positive regulation of sphingolipid mediated signaling pathway
Rattus norvegicus, Gene Ontology annotations

Any process that activates or increases the frequency, rate or extent of sphingolipid signaling.

Identifier: GO:1902070
Synonyms: up regulation of sphingolipid mediated signaling pathway; up-regulation of sphingolipid mediated signaling pathway; upregulation of sphingolipid mediated signaling pathway
Parent terms: is a positive regulation of signal transduction; is a regulation of sphingolipid mediated signaling pathway
Regulates: positively regulates sphingolipid mediated signaling pathway
Aspect: biological process
Evidence codes: ISO sequence orthology

Genes annotated directly (2):
- Klf14 (KLF transcription factor 14): acts upstream of or within, ISO
- Scarb1 (scavenger receptor class B, member 1): involved in, ISO
